immunodeficiency 54
Danio rerio, Alliance of Genome Resources disease annotations

A NK cell deficiency characterized by severe intra- and extrauterine growth retardation, microcephaly, decreased numbers of CD56(dim) natural killer cells, adrenal insufficiency, and recurrent viral infections that has material basis in homozygous or compound heterozygous mutation in the MCM4 gene on chromosome 8q11.21.

Identifier: DOID:0111967
Synonyms: familial isolated natural killer cell deficiency; IMD54; natural killer cell and glucocorticoid deficiency with DNA repair defect; NKCD; NKGCD; primary immunodeficiency due to MCM4 deficiency
Parent terms: is a autosomal recessive disease; is a NK cell deficiency; is a DNA Repair-Deficiency Disorders
Evidence codes: IEA electronic annotation

Associated genes (1):
- mcm4 (minichromosome maintenance complex component 4): implicated via orthology, IEA based on MCM4 (Hsa)
